Organism: Macaca mulatta
Source: Gene Ontology annotations
Aspect: biological process
Evidence codes: IEA electronic annotation

Genes annotated directly: involved in, IEA (5):
ATF4, DDIT3, EIF2AK1, OMA1, QRICH1

Further genes annotated to more specific terms (11):
EIF2AK4, RPAP2, UBR4, IMPACT, DELE1, NFE2L2, A0A1D5R0P1, KCMF1, EIF2S1, GCN1, EIF2AK3

GO term: integrated stress response signaling
The series of molecular signals generated in response to diverse stress stimuli required to restore cellular homeostasis. The core event in this pathway is the phosphorylation of eIF2 alpha by one of four members of the eIF2a kinase family (EIF2AK1/HRI, EIF2AK2/PKR, EIF2AK3/PERK and EIF2AK4/GCN2), which leads to a decrease in global protein synthesis and the induction of selected genes, including the transcription factor ATF4, that together promote cellular recovery.
Identifier: GO:0140467
Parent terms: is a cellular response to stress; is a intracellular signaling cassette
Child terms with annotated genes: PERK-mediated unfolded protein response (6); HRI-mediated signaling (8); GCN2-mediated signaling (4)
